Organism: Caenorhabditis elegans
Source: WormEnrichr library Anatomic Associations WormBase 2018
Set type: genes associated with an anatomical structure

Genes (22):
acy-1 clh-2 dgn-1 egl-44 exc-7 gly-12 gly-13 kgb-1 mau-2 nep-21 nhr-50 nhr-84 nhx-5 pges-2 rhgf-1 sel-2 sir-2.1 sta-1 unc-119 unc-63 unc-69 unc-77

Gene list: lumbar ganglion(WBbt:0005830)
